# SULFAMIDE

Organism: Homo sapiens
Source: Probes & Drugs

Targets (11):
- CA7 (carbonic anhydrase 7): biochemical pActivity 5.17
- CA9 (carbonic anhydrase 9): biochemical pActivity 5.02
- CA4 (carbonic anhydrase 4): biochemical pActivity 6.06
- CA2 (carbonic anhydrase 2): biochemical pActivity 4.09
- CA15: biochemical pActivity 4.43; cellular pActivity 4.43
- CA5A (carbonic anhydrase 5A): biochemical pActivity 9.08
- CA6 (carbonic anhydrase 6): biochemical pActivity 4.16
- CA: biochemical pActivity 11.0
- CA1 (carbonic anhydrase 1): biochemical pActivity 4.46
- CA5B (carbonic anhydrase 5B): biochemical pActivity 9.08
- NCE103: biochemical pActivity 5.06
